platelet-derived growth factor receptor binding
Sus scrofa, Gene Ontology annotations

Binding to a platelet-derived growth factor receptor.

Identifier: GO:0005161
Synonyms: PDGF receptor binding; PDGFR binding
Parent terms: is a growth factor receptor binding
Aspect: molecular function
Evidence codes: IBA biological aspect of ancestor; IEA electronic annotation; ISS sequence or structural similarity

Genes annotated directly (4):
- PDGFC (platelet derived growth factor C): enables, IBA; IEA
- VEGFA (vascular endothelial growth factor A): enables, IEA; ISS
- PDGFB (platelet derived growth factor subunit B): enables, IBA; IEA
- PDGFD (platelet derived growth factor D): enables, IBA

Genes annotated directly: enables, IEA (5):
PDGFRB, ERN1, IL1R1, PTPRJ, PDGFRA
